Organism: Homo sapiens
Source: miEAA, miRTarBase mature

microRNAs (1):
hsa-miR-124-3p

microRNA set: DUS4L
